# mmu-miR-1195 (microRNA 1195)

Organism: Mus musculus
Source: RegNetwork

Targets (10):
- Als2 (alsin Rho guanine nucleotide exchange factor)
- Col1a2 (collagen, type I, alpha 2)
- Efr3a (EFR3 homolog A)
- Hoxa5 (homeobox A5)
- Hunk (hormonally upregulated Neu-associated kinase)
- Nol4l (nucleolar protein 4-like)
- Nr1d1 (nuclear receptor subfamily 1, group D, member 1)
- Pbx3 (pre B cell leukemia homeobox 3)
- Pcdh17 (protocadherin 17)
- Tanc2 (tetratricopeptide repeat, ankyrin repeat and coiled-coil containing 2)
